microRNA set: Vesicular Stomatitis
Species: Mus musculus
Database: miEAA, miRWalk Diseases mature

microRNAs (2):
mmu-miR-146a-5p mmu-miR-155-5p
